Tooth agenesis
Homo sapiens, Human Phenotype Ontology gene annotations

The absence of one or more teeth from the normal series by a failure to develop

Identifier: HP:0009804
Synonyms: Decreased tooth count; Dental agenesis; Failure of development of some teeth; Reduced number of teeth; Teeth, agenesis
Parent terms: is a Abnormal number of teeth
Child terms with annotated genes: Anodontia (19); Selective tooth agenesis (310); Agenesis of permanent teeth (24)
Further genes annotated only to more specific terms: 311

Genes with this phenotype in their diseases (74):
- CREB3L1 (cAMP responsive element binding protein 3 like 1): osteogenesis imperfecta type 16 (OMIM:616229, 1/1)
- FGFR1 (fibroblast growth factor receptor 1): hypogonadotropic hypogonadism 2 with or without anosmia (OMIM:147950, 2/8); Osteoglosphonic dysplasia (ORPHA:2645, very frequent); Kallmann syndrome (ORPHA:478, occasional)
- ALMS1 (ALMS1 centrosome and basal body associated protein): Alström syndrome (ORPHA:64, occasional)
- CCBE1 (collagen and calcium binding EGF domains 1): Hennekam syndrome (ORPHA:2136, very frequent)
- SEMA3A (semaphorin 3A): Kallmann syndrome (ORPHA:478, occasional)
- CEP295 (centrosomal protein 295): Seckel syndrome (ORPHA:808, frequent)
- VPS13B (vacuolar protein sorting 13 homolog B): Cohen syndrome (ORPHA:193, very frequent)
- HNRNPK (heterogeneous nuclear ribonucleoprotein K): Neurodevelopmental disorder-craniofacial dysmorphism-cardiac defect-skeletal anomalies syndrome due to a point mutation (ORPHA:453504, occasional); Neurodevelopmental disorder-craniofacial dysmorphism-cardiac defect-skeletal anomalies syndrome due to 9q21.3 microdeletion (ORPHA:352665, occasional)
- DHCR7 (7-dehydrocholesterol reductase): Smith-Lemli-Opitz syndrome (ORPHA:818, occasional)
- PLXND1 (plexin D1): Moebius syndrome (ORPHA:570, occasional)
- TP63 (tumor protein p63): EEC syndrome (ORPHA:1896, very frequent)
- SOX10 (SRY-box transcription factor 10): Kallmann syndrome (ORPHA:478, occasional)
- TFAP2A (transcription factor AP-2 alpha): Branchio-oculo-facial syndrome (ORPHA:1297, frequent)
- POLR1B (RNA polymerase I subunit B): Treacher-Collins syndrome (ORPHA:861, frequent)
- TCOF1 (treacle ribosome biogenesis factor 1): Treacher-Collins syndrome (ORPHA:861, frequent)
- NSMCE2 (NSE2 SUMO ligase component of SMC5/6 complex): Seckel syndrome (ORPHA:808, frequent)
- CHD7 (chromodomain helicase DNA binding protein 7): Kallmann syndrome (ORPHA:478, occasional)
- ANAPC1 (anaphase promoting complex subunit 1): Rothmund-Thomson syndrome type 1 (ORPHA:221008, occasional)
- DPP6 (dipeptidyl peptidase like 6): Autosomal dominant primary microcephaly (ORPHA:2514, very frequent)
- POLR1C (RNA polymerase I and III subunit C): Treacher-Collins syndrome (ORPHA:861, frequent)
- NIN (ninein): Seckel syndrome (ORPHA:808, frequent)
- CTSC (cathepsin C): Papillon-Lefèvre syndrome (ORPHA:678, very frequent)
- SLC10A7 (solute carrier family 10 member 7): short stature, amelogenesis imperfecta, and skeletal dysplasia with scoliosis (OMIM:618363, very rare)
- GHR (growth hormone receptor): Laron syndrome (ORPHA:633, very frequent)
- SLC25A24 (solute carrier family 25 member 24): Progeroid syndrome, Petty type (ORPHA:2963, very frequent)
- PORCN (porcupine O-acyltransferase): Focal dermal hypoplasia (ORPHA:2092, frequent)
- EMX2 (empty spiracles homeobox 2): Kallmann syndrome (ORPHA:478, occasional)
- CEP152 (centrosomal protein 152): Seckel syndrome (ORPHA:808, frequent)
- SPRY4 (sprouty RTK signaling antagonist 4): Kallmann syndrome (ORPHA:478, occasional)
- NUP85 (nucleoporin 85): Seckel syndrome (ORPHA:808, frequent)
- ATRIP (ATR interacting protein): Seckel syndrome (ORPHA:808, frequent)
- REV3L (REV3 like, DNA directed polymerase zeta catalytic subunit): Moebius syndrome (ORPHA:570, occasional)
- DNA2 (DNA replication helicase/nuclease 2): Seckel syndrome (ORPHA:808, frequent)
- WNT10A (Wnt family member 10A): tooth agenesis, selective, 4 (OMIM:150400)
- CTNND1 (catenin delta 1): blepharocheilodontic syndrome 2 (OMIM:617681, 3/3)
- PLK4 (polo like kinase 4): Seckel syndrome (ORPHA:808, frequent)
- FAT4 (FAT atypical cadherin 4): Hennekam syndrome (ORPHA:2136, very frequent)
- CEP63 (centrosomal protein 63): Seckel syndrome (ORPHA:808, frequent)
- WDR11 (WD repeat domain 11): Kallmann syndrome (ORPHA:478, occasional)
- NDNF (neuron derived neurotrophic factor): Kallmann syndrome (ORPHA:478, occasional)
- ATR (ATR checkpoint kinase): Seckel syndrome (ORPHA:808, frequent)
- FAM20A (FAM20A golgi associated secretory pathway pseudokinase): Enamel-renal syndrome (ORPHA:1031, occasional)
- RBBP8 (RB binding protein 8, endonuclease): Seckel syndrome (ORPHA:808, frequent)
- COL9A2 (collagen type IX alpha 2 chain): epiphyseal dysplasia, multiple, 2 (OMIM:600204, 1/4)
- AKT1 (AKT serine/threonine kinase 1): Proteus syndrome (ORPHA:744, occasional)
- TACR3 (tachykinin receptor 3): Kallmann syndrome (ORPHA:478, occasional)
- FGF8 (fibroblast growth factor 8): Kallmann syndrome (ORPHA:478, occasional)
- IL17RD (interleukin 17 receptor D): Kallmann syndrome (ORPHA:478, occasional)
- PROKR2 (prokineticin receptor 2): Kallmann syndrome (ORPHA:478, occasional)
- PROK2 (prokineticin 2): Kallmann syndrome (ORPHA:478, occasional)
- HESX1 (HESX homeobox 1): Kallmann syndrome (ORPHA:478, occasional)
- RECQL4 (RecQ like helicase 4): Rothmund-Thomson syndrome type 2 (ORPHA:221016, occasional)
- TRAIP (TRAF interacting protein): Seckel syndrome (ORPHA:808, frequent)
- LMNB1 (lamin B1): Autosomal dominant primary microcephaly (ORPHA:2514, very frequent)
- DSP (desmoplakin): arrhythmogenic cardiomyopathy with wooly hair and keratoderma (OMIM:605676); cardiomyopathy, dilated, with wooly hair, keratoderma, and tooth agenesis (OMIM:615821, 1/1)
- ROR2 (ROR family WNT receptor 2): autosomal recessive Robinow syndrome (OMIM:268310, 3/10)
- FLRT3 (fibronectin leucine rich transmembrane protein 3): Kallmann syndrome (ORPHA:478, occasional)
- HS6ST1 (heparan sulfate 6-O-sulfotransferase 1): Kallmann syndrome (ORPHA:478, occasional)
- ANOS1 (anosmin 1): Kallmann syndrome (ORPHA:478, occasional)
- ADAMTS3 (ADAM metallopeptidase with thrombospondin type 1 motif 3): Hennekam syndrome (ORPHA:2136, very frequent)
- FEZF1 (FEZ family zinc finger 1): Kallmann syndrome (ORPHA:478, occasional)
- CPAP (centrosome assembly and centriole elongation protein): Seckel syndrome (ORPHA:808, frequent)
- DCC (DCC netrin 1 receptor): Kallmann syndrome (ORPHA:478, occasional)
- OCRL (OCRL inositol polyphosphate-5-phosphatase): Oculocerebrorenal syndrome of Lowe (ORPHA:534, occasional)
- EDA (ectodysplasin A): tooth agenesis, selective, X-linked, 1 (OMIM:313500)
- CCDC141 (coiled-coil domain containing 141): Kallmann syndrome (ORPHA:478, occasional)
- POLR1D (RNA polymerase I and III subunit D): Treacher-Collins syndrome (ORPHA:861, frequent)
- FGF17 (fibroblast growth factor 17): Kallmann syndrome (ORPHA:478, occasional)
- GJA1 (gap junction protein alpha 1): Oculodentodigital dysplasia (ORPHA:2710, very frequent)
- PCNT (pericentrin): Microcephalic osteodysplastic primordial dwarfism type II (ORPHA:2637, very frequent); Seckel syndrome (ORPHA:808, frequent)
- CENPE (centromere protein E): Seckel syndrome (ORPHA:808, frequent)
- DUSP6 (dual specificity phosphatase 6): Kallmann syndrome (ORPHA:478, occasional)
- FGFR2 (fibroblast growth factor receptor 2): Cutis gyrata-acanthosis nigricans-craniosynostosis syndrome (ORPHA:1555, very frequent)
- DHX37 (DEAH-box helicase 37): neurodevelopmental disorder with brain anomalies and with or without vertebral or cardiac anomalies (OMIM:618731, 1/5)
